# Paraventricular hypothalamic nucleus, parvicellular division

Organism: Mus musculus (genes given as human orthologs)
Source: Harmonizome dataset Allen Brain Atlas Adult Mouse Brain Tissue Gene Expression Profiles
Set type: tissue
Association: gene-tissue associations by differential expression of gene across tissues
Measurement: gene expression by in situ hybridization

High expression (1010):
PGD TBCK COMMD8 RSBN1L FCRLA ANGPT1 SPEF2 CAPRIN2 CDH1 EFCAB9 BAHCC1 RDH14 MARCHF7 RPL10 SLC25A13 ITGB3 TEX44 MZF1 HUWE1 TTLL8 AASDHPPT DOP1A LRRC36 YY1 UCN3
OXT GPR101 KLHDC8B LOC728763 P2RX1 EEF1D EXOSC6 DNAH9 KRT8 TRPV2 AFP CCNC IL4R PCSK1 LY96 SPCS2 A1BG NPB CLCA2 CFAP45 DNAJB9 MLST8 NKTR SPATA24 MAGEH1
FOXD4 SULT6B1 APOA5 KCNH6 ERN1 CLEC1B PRPF4 DPY19L4 NPHP3 AMY2B DAPL1 PUSL1 EDNRA SIGLECL1 CCDC180 IFNE ACSM5 RPL35 PYROXD2 POLE CFAP52 SLC2A1 AOAH TMED3 NAPEPLD
DDR1 SNX14 DYNLT4 NEU2 AHCY CALCR SMAD5 ZSWIM2 HYOU1 SKAP1 PLA2R1 LAPTM5 IQCB1 SNORC ECE2 VAX1 SIM1 GPLD1 CD38 CTNNA3 KCTD10 KDELR2 TERB1 TENT5A TMEM222
XIRP1 QPCTL ARHGAP4 FIGN GREB1 XBP1 ASTN1 SLC35B1 MTERF3 CLDN5 C1orf54 CEP170 CSPG4 SETD5 GNS TCF3 CAMSAP1 TMX4 GPR50 MAPK15 AVP GOT1L1 FHL1 ITGA2B KDM5A
SUSD3 GRTP1 ACY1 SSR2 TMX1 SEMA6C RXFP3 CACNG1 ALG6 BLOC1S2 CLIP2 CADM1 DCAF7 RPN1 TSPAN32 PSEN1 TMPO SURF4 HSPA5 ARHGAP27 ZNF667 DNAH1 FAM20B TRIB3 TNNT2
GTF2H3 ATG4A PLD3 CREB1 TMEM212 DYNLRB1 MFSD2A NCOA5 GEM SEC61B TRO CD300C EXOC3 TM7SF3 MUC15 CYP21A2 PRR16 ADGRG1 RPS3 PPP1R3A DNAI3 PCDHA11 ERP29 PPM1M TMEM71
B3GNT1 CEBPA TMEM273 MTIF3 ATP13A5 PLCD3 ZDBF2 VSIR KIAA1328 DICER1 CR2 BBX ECI2 ZMYND15 SARAF C14orf39 BNC1 PNMA5 FIS1 FMO2 KCNMB1 PCDH18 AGPAT1 CSF3R CYP2J2
SPINT2 ICA1L TRIM45 ADISSP ABCB4 MESD GLG1 LMBR1 ZNF280D HACL2 CDH5 SLC39A11 N4BP2 UGT2B17 NIPAL3 SLF1 LCMT2 CPA4 AIDA CFAP54 ABCD1 MICOS13 HSP90B1 RCN2 ACADSB
GJD4 ANKRD1 SPRYD7 METTL4 USP22 DDOST ATG5 USP25 SAR1A TRMT1 ASL TMEM41A DEPDC1B PDIA6 CNGA4 PGRMC2 TOM1 MYEF2 ELP2 UFL1 AS3MT FNDC9 PRMT1 HNF4G ESR2
RPS12 PAM FKTN ZNF595 CCDC82 RPL31 GART HMBS ANKRD65 UMPS OR11H6 HM13 NFRKB FAM120C SNTB2 BLTP1 BTLA PEX12 SH3BGRL ARL4A PDGFRA LINS1 GJA1 PROM1 CBX7
ACADVL CALML5 HMMR ZIC4 ARSK MAP3K21 RBBP6 INTS8 TRA2B HESX1 CFAP43 OR8H1 CDK4 AMHR2 SLC33A2 FRAT1 CASP6 ORMDL1 PABPN1 PYGL DUSP22 FXYD6 RGS5 ENDOG TIMM50
BACE2 GPR17 NUP205 DTYMK PGLYRP3 OTP MAK SSR4 BTNL2 LY6G5B CSF1 TMEM175 CFAP100 RCN1 CCR4 PRPF6 RING1 RAC2 NEU4 BCL3 GNAT1 NT5E GPX3 KCNA5 GPR146
TAGLN2 C1D ATE1 RS1 DDX50 PPWD1 PDE6H RPS2 MEMO1 MCFD2 CNN2 ITIH3 EED CYB561A3 SAMD14 ALOX15 DPYS IFT172 NPBWR1 TNPO1 SNAPC1 UCP1 STARD4 SRP72 ELF1
DNAJA4 RAB9A C19orf44 SLC37A1 ART5 OPRK1 SPAG7 SPAG16 RBM5 AAMP RAD51D HSPA13 MAGOHB AGBL3 NOG LY6H ZNF652 TIA1 GSX1 GLP1R TBC1D8B SCNN1A NHEJ1 RAB3B SEC61G
ADAMTS12 POPDC3 WSB1 PACC1 PRELID1 ZMYM5 GRAP HVCN1 RNASE2 CLCA4 NDUFAF8 CRYZ REST CTDP1 PCDH17 GDPD2 SSR1 TEKT4 COQ8B TTC12 MYD88 UNC45A SLC13A5 MC4R APOA1
ZMYM3 GRIK1 PTBP1 CUTC CHID1 GALR1 PDXK CRH SMARCA5 ALDH4A1 UQCC2 KCNK7 TP53BP1 LCA5 ZBTB14 SLC35F4 ATXN7L3B RHBG WTIP CERS1 TMOD3 OIT3 NKAPD1 PTPN11 RDH10
ZFP64 NGB APOL2 BSCL2 ILK ZNF267 AATF GDPD3 BUB3 CCDC125 ADH4 NNAT MYOCD C5 PPAT GABRG1 SPINK5 NMUR2 NPEPPS OSBPL1A RRP7A ILF3 PLPP7 EIF3I SAMSN1
GOLT1A PLXDC2 ZFYVE27 TPMT IL36R TMEM176B EOGT VAV1 GKAP1 RBM45 SND1 HAUS6 DNAJC11 EPB41L4A PRPF19 TSR2 CBLN4 VTI1B CACNG4 ZFP57 SGMS1 RAB9B MTNAP1 CGREF1 CASP4
AVPR1A CRB1 CDADC1 CPB2 CLPP PRKACB NONO SHC1 GPR3 HAP1 ALX3 CRLS1 ZNF25 CRADD SLC13A1 POT1 TMEM119 RXFP2 CREB3L2 WDPCP NALCN COX18 CAPN10 DYNC2H1 ATG2B
ZSCAN21 CASKIN1 TIAL1 MDC1 ZFYVE21 POLQ SOX17 ZC3H14 UGT2B7 CD79B CLCN7 CAPN6 OMP ICE2 TM2D3 FRMPD2 SLC31A2 SLF2 FBXL2 ANKRD24 OR4Q3 C16orf54 TARBP2 DHX40 GET1
KCNQ1 GUF1 CTSV ATP13A4 GSTM3 MR1 P2RY14 MRGPRX3 MAMSTR CXXC4 GTF2H2 C5orf34 FLT3LG GAP43 USP11 CLK1 MAFK SAP18 ZSCAN20 CLCN5 STARD3NL IL15RA MRNIP PPP1R14C SRCAP
FBXO10 TMEM164 RPS8 DNAH6 MRGPRE HOOK2 ASNSD1 FOXA3 BIRC3 DISP3 L1CAM PAWR SRD5A1 ESR1 CASD1 ATAD5 PPP6C SOX2 OR8I2 MAN2C1 MRRF PDIA4 EDC4 RALBP1 LIMK1
ASB15 PDSS1 BPI SETDB1 RNPC3 FADS2 CERS5 MAD2L1 TBK1 CIMAP2 RPL30 A3GALT2 ZNF519 IST1 CD93 SLC35F2 AKR7A2 GLRA2 METTL25B GNAI2 MSLN VKORC1L1 N4BP1 IDS LSAMP
SNAPC3 KAT14 MAP2K3 CHML PTPRM VRK1 CROCC ACAP1 GNL3 KLKB1 WDR45 LFNG FSCN2 PIERCE2 SLC44A2 ATIC GPC1 RPL23 RUFY4 CHORDC1 DDX39A FOXJ1 TRAF3IP2 SST NCAM1
TRAM1L1 SDC3 TCEA2 ARMC10 KERA CRTC3 RAD51C XRRA1 ULK3 ASCC3 SLC49A4 TRH OTOS GNL3L QNG1 SENP8 RFTN1 TSPAN10 DISC1 LRRC72 HSD17B6 SLC17A9 NMU ERH PTPRH
XCL1 ACADS ADAMTS20 SLC7A5 IFT27 UNC5D PGRMC1 GPM6A RSPH3 SRXN1 GABRQ SGSM1 LRRC15 UTS2 NRSN1 NDUFA2 MYL2 NLGN2 SP4 TNFSF15 CXADR NAT2 MAGEL2 TNFRSF8 TLL1
EMC6 COL22A1 SLC26A1 WDR86 ALDH3A1 RPS26 LRIT2 ETFA GP1BB CNNM3 TMEM229A CLDN19 LBX1 GYS2 NLRC4 ACVRL1 PSMB4 SLC68A1 TMEM9 ORMDL3 SLCO6A1 XPR1 RPS15A SEC61A2 CRYL1
RHBDD1 GABRG3 DEDD AKAP1 IFT70A MAN1B1 ERCC3 SWI5 BRWD1 ZNF524 GFI1 LSM12 SLC7A7 PUS7 NIPSNAP1 TMEM215 CARTPT CEP112 MCM7 GLB1 RPL37A SAV1 ZMIZ2 SCAF11 GTF3C2
IGSF23 RAD54B BMP4 LRRTM4 BAIAP3 CACFD1 ZKSCAN3 NAA35 POF1B GLB1L BEX1 TP53 LAMA4 KLHL18 PGPEP1L GLYR1 EIF2S1 SHOC1 GALR2 RBM4B CAPS2 BBS4 DOHH E2F5 DERL1
NTSR2 CD99L2 ASB4 PLEKHA8 ALDOB TEX36 MBD6 TKT TSLP CCER1 KMT2E NUDT16 BMP10 TEKT1 INSRR SEC24D DLK1 MYCBP2 ALDOC FLCN YARS2 BTN2A2 C14orf180 SSH3 WDR27
GPX6 MAT2A LRFN5 TSLIG2 CAAP1 F8 CPSF6 ATOH1 TACR2 ZFP90 HDAC6 POLR1H DUSP4 SLC40A1 SLC35F5 NLGN3 ADAM21 PNPLA1 CTSS PRSS33 EML3 FGFRL1 FUCA1 HSPE1 P3H3
SENP7 KLHL36 CCSER1 POU2F2 RPL11 CST11 RNASE9 GNB4 SZRD1 NENF HCRT PEMT RPS19 EPYC ADSS2 GALNT5 ODAD4 CHKA AGBL2 NUDCD1 RPL13 POLA1 ERP44 DNAH5 PTPRT
MARCHF1 RMDN1 HEATR1 SLC9A3 ARHGAP19 CHCHD3 CSPP1 DAP CCL17 IFNLR1 TH WT1 RPS27L GALNS OS9 LUC7L2 HPRT1 TMEM54 EPHX2 KEAP1 SLC13A2 NOTCH4 TERF2 FCGR2B TMED1
ZNF689 ALPK1 RTL5 PAOX SEM1 PARP8 SCG2 RERG TAF4B TTC27 KCNK16 SERPINA11 OXSR1 RPL19 ARVCF RGS9BP SH3KBP1 GPAA1 FAR1 RNF133 EFCAB5 PRMT2 SDC2 BTRC KISS1R
CFAP206 SLC5A9 NSG2 LRP1B DNAH2 THSD7B ARMC12 PLIN2 RNF215 GSC FBN1 EPO NEDD9 PTP4A2 CHST3 AMIGO3 TXNIP AMFR ZNF423 RPL26 NHLRC3 NFKBIZ NECAB1 RHBDD2 GPR156
DONSON KCTD18 FAM217B FGF23 RAB31 AGO1 NTAQ1 CYC1 FBXO25 SUPV3L1 LRPAP1 CCL25 PMCH MYCL UBL4B PRMT6 TMEM126A SRPK3 HCAR1 UNC80 SLC14A2 EPHB3 PYY RACK1 ENO4
MOSMO RIMKLB PKD2L2 IGSF6 SELE ZMYM6 ZBTB35 TMEM238 FHL5 TWIST2 ARHGEF40 TOX3 ACMSD CDC14B CNDP1 SLC24A1 SNX31 OAF NYNRIN XPO1 CRNKL1 RP2 GSK3B CRELD2 COLEC10
PSPN SPINK1 TMEM106C USP24 C10orf53 BEX4 PCSK1N ADH5 HNF1A BCAM KANSL2 EBF2 SIN3B PLXNC1 EPB41L4B C3orf18 SLC7A1 NLRC3 BRCA1 DKK2 AKT1 FER1L5 CATSPER3 ARHGAP36 ICAM1
MKLN1 BCL10 RPL14 TAAR9 C4orf33 SFXN1 RBM4 TRHR CTXN2 TET2 P4HA2 SRSF1 AGMO SHC2 ABHD8 GP2 ZNF565 LGALS8 ANKMY2 PLOD2 VAT1 DOCK6 METTL1 GAL DUSP11
ZNF639 CALCRL GPR55 CEP55 ARFGEF3 GLT6D1 DYNC1LI1 TAS2R41 FGR TMEM138

Low expression (585):
TBC1D22A, CCDC174, TFDP2, ZBTB43, APOBEC2, GPR150, DNAI1, HARBI1, HOXB9, BRI3, GPR18, CLEC12B, DHPS, LACTB, GML, NETO2, TRIM38, LRRC56, KLHL31, ZIK1, GNA13, INTS6L, IKZF5, KLHL27, AP5Z1,
ACSM4, ARHGAP15, CD14, TIRAP, TIMM21, LDHC, AUNIP, HPD, CCL13, SLC4A10, SLC25A53, COPS9, OCSTAMP, ERI2, RBM46, REN, APAF1, CHD9, RNF182, ARL6IP6, HYAL2, DEPDC1, STAB2, MARK2, CLN8,
SLC7A2, VTI1A, POLR2H, KIF17, ZNF317, KCNAB3, TBX19, FBXW9, NOL8, SLC36A3, HNRNPH2, JAKMIP2, WDR44, NAPSA, PLK1, IRF4, CD226, ZNF22, HAUS3, SERTAD3, SIAH2, INSM2, UBR7, CACTIN, ACTL7A,
LRRK1, VSIG8, RANBP17, CLIP1, CCR7, TUSC1, ABCD2, B3GNT4, ORC1, SLC13A4, KLHL41, FAF1, DUOXA2, PSCA, SCX, OTC, MANEA, ZNF316, PRR14L, OAZ3, SLC22A25, SFTPA1, BIN1, PRKAG3, GINS3,
SLC37A4, SNF8, NKAIN1, NDUFS4, ACTA1, CELA2A, PRXL2C, MICOS10, GCDH, MCM5, MMP2, KRT71, LRRC14B, RCOR1, FPR2, GLRX3, MLXIP, ERF, TLX3, PLPP6, DNA2, A4GNT, DPP7, NTNG2, SLC30A8,
GPSM3, UBAP1, SNAP23, F13B, GXYLT2, RTF2, PDZD8, C9orf43, UBQLN3, RABGEF1, CCNI, ALG1, PLSCR5, INSC, NUMB, PFKFB1, TIPRL, MAMDC2, ANKRD33B, SMAD6, PABPC1L, FUT1, ZC3H4, SCN4B, CRYGD,
UTS2R, HSPB1, TOB2, CPN2, FILIP1L, CKM, GDNF, FITM2, CHAD, IGLON5, KLC3, PORCN, ZBTB18, WASF3, MYOC, PIGC, GPR152, ITPKA, PRICKLE3, ANXA1, CCDC93, MAN2A2, PEX5L, ATG4C, IRF2,
OR2C1, NR4A2, DIRAS2, OLIG2, CYTH1, MYO6, F9, IFT20, COQ6, SPIC, MCU, KAZALD1, TPX2, OSBPL7, ATP6V0D2, CEP76, HOXD1, S100A14, IMP3, FHIP1A, CDX4, NCF1, CCR1, ABLIM2, TCEAL5,
SUCLG2, NAPRT, RNF144B, ESF1, BLZF1, ULK4, RAB23, SMCR8, ENO3, MAP7D1, SNX7, AHNAK2, ATG14, GDF7, RBPJ, FANCA, ZNG1A, HOXC8, TMEM60, LAS1L, POLR3G, DMRT2, ATP2B2, ATP8B1, ADGRF3,
CCDC85B, ACTC1, C8orf58, TFIP11, C1R, HDLBP, MSH3, CFAP70, RANBP6, IL11RA, PRM3, PGAP3, PSKH1, LRBA, PLIN3, ZDHHC3, POLR2J, RBIS, PLEKHO1, STON1, GATA6, HOXD9, CFAP251, C2CD3, ZFAND1,
NPM2, RNF157, BLNK, SUGCT, HOXD12, ESCO2, ZNF526, MYRFL, HAPLN1, STAT5A, ACBD6, TK1, DCUN1D1, C8B, KRT76, LCP2, MARCHF10, ANKRD33, ACOX2, WDR73, ACOT9, UBE2B, TNFSF4, ARAP2, EXOC2,
MCC, PHLDA2, SEC14L4, ENTPD7, TMEM135, MFSD8, ARL14, TAS1R2, POLR3GL, AQP11, FBXO2, ARID4B, NR6A1, DOK4, ABCC1, TGFBR3, METTL14, MAB21L3, PRKD2, OSTF1, PPIE, CBY2, C1orf159, NAT8, CDC42BPB,
HMGCL, UEVLD, RGL3, TMEM87A, RASSF6, FAM163A, RAP1GAP2, XYLB, ECRG4, YIPF1, KCNA3, DDX49, NDUFV1, TBC1D2, ZFYVE9, PTPMT1, KCNA1, KIAA1614, DMGDH, SYNDIG1L, NFKBID, CYREN, VNN1, TMEM140, ZNF672,
TMC5, SKIC3, TCAF2, LAMA5, ZNF613, SEMA3E, CYP2C8, ZNF322, ACOT1, INSYN1, COQ8A, CCNG2, LALBA, APOA4, HPS3, NRN1L, NR4A1, CAMK2G, KCNN3, VMP1, ASGR1, C16orf86, ATP6V1G3, GTF2E2, MAGEA10,
FLNC, SCMH1, LOC101928761, PIP4K2A, MAN2A1, SCFD2, SYAP1, SMAD3, CSRNP1, UQCRQ, PEX16, PTPRE, RNF126, THOC7, STX8, CCDC102A, MRPL55, ADRA1D, C8orf82, CARNS1, SESN2, AIRE, CYB5D2, CSTA, RBM20,
POLR1B, ISCA2, PURB, ATP5MF-PTCD1, CABLES2, RBAK, LPCAT4, SAXO4, CYP2S1, OSR1, CACNB4, NAALADL1, TEPSIN, KCNJ11, MORN5, RBPMS2, ST8SIA5, SSC4D, TRDMT1, SLC24A2, SPATA3, ELOA, E2F4, RGS6, MAP1A,
PPM1L, BMP5, SUN2, ECM1, TMEM243, CDC37, SLC60A2, PACRG, POFUT1, LRRC66, SFTPD, PCDHGA6, MOB3C, TMEM42, PHF10, URB2, DUSP28, EPPK1, MINDY2, TRMT2B, AMDHD1, SUPT4H1, ECM2, RTTN, MICU1,
ZDHHC18, C11orf52, SLC25A37, IP6K3, GGT6, KCNC3, ZWILCH, RARA, CCDC14, SCN1B, RAD52, BRPF1, ARHGEF28, THEM6, CYP27B1, ARHGAP10, FBXO40, TTC23, TALDO1, ADAMTSL5, CABP2, RNASE1, AIFM2, ABCB8, HLTF,
UAP1, PWWP3B, KLHL6, CGAS, ZBTB45, MRPL41, BRCC3, KLHL28, MTPAP, ACY3, ABHD17A, ARSA, KRT82, ECSIT, NMRK2, TAF1B, POU2F1, SIGMAR1, DCP2, SHB, ATXN7L3, TMEM81, BACC1, OR1L8, ASPRV1,
VSIG4, YKT6, TAS2R38, EPG5, AKT2, CHCT1, HSPB6, FLT4, PRAM1, JSRP1, AP3S1, COPS7B, USB1, PDGFB, ITGB1BP1, SPDL1, BCL2L15, FBXO27, AGMAT, FOXD2, DDX20, SF3B5, PGAP6, ARAP3, PSMD7,
SP7, S100A9, LIN54, RAB11B, AZIN2, RECQL, KATNIP, COL14A1, NELFB, PDZK1IP1, CENATAC, USH1C, H1-0, CADM3, TRAF2, DAPK3, NACC1, CEP85, DDX51, ZNF710, PAX9, CD7, DLGAP2, NBEAL2, VSIG1,
WDR70, BTBD10, LYSMD2, PXMP4, TMEM106A, IL12B, RBM28, FOXI2, CIPC, IL33, SHARPIN, BBOF1, TTC9, ACTRT2, EGR2, TMED7, CPLX1, LGI2, ANG, C19orf67, NXN, TBX22, KYAT3, ARHGEF17, EPOP,
MDK, COG6, S100A5, MRC2, PTAFR, CUL2, SLC16A1, PC, MLLT10, TMEM230, SAMD10, LOC646862, CNKSR1, AMZ1, STARD5, IGFBP6, PGCKA1, MSL1, TMEM116, TCF19, EFCAB7, ABCB6, CEP43, LRP12, PIGG,
RSL1D1, ATP5MJ, C6orf163, MAP1LC3B, IGFN1, CIAPIN1, NRCAM, TIPE2, R3HCC1L, NUDT19
